Organism: Gallus gallus
Source: Gene Ontology annotations
Aspect: cellular component
Evidence codes: IEA electronic annotation

Genes annotated directly (1):
- PCSK9 (proprotein convertase subtilisin/kexin type 9): part of, IEA

GO term: PCSK9-AnxA2 complex
A protein complex consisting of the serine protease PCSK9 (proprotein convertase subtilisin/kexin-9) and annexin A2 (AnxA2).
Identifier: GO:1990667
Synonyms: PCSK9-Annexin A2 complex; PCSK9.AnxA2 complex; PCSK9:ANXA2 complex
Parent terms: is a protein-containing complex
